GO term: inductive cell-cell signaling
Species: Homo sapiens
Database: Gene Ontology annotations
Description: Signaling at short range between cells of different ancestry and developmental potential that results in one cell or group of cells effecting a developmental change in the other. This is often done by secretion of proteins by one cell which affects the neighboring cells and causes them to adopt a certain fate.
Identifier: GO:0031129
Synonyms: inductive cell-cell signalling
Parent terms: is a developmental induction
Aspect: biological process
Evidence codes: ISS sequence or structural similarity

Genes annotated directly (1):
- SALL1 (spalt like transcription factor 1): involved in, ISS
